Disease: cholangiocarcinoma
Species: Saccharomyces cerevisiae S288C
Database: Alliance of Genome Resources disease annotations
Description: A bile duct adenocarcinoma that has material basis in bile duct epithelial cells.
Identifier: DOID:4947
Synonyms: adult primary cholangiocarcinoma; adult primary cholangiocellular carcinoma; cholangiocarcinomas; Cholangiocellular Carcinoma; cholangiocellular carcinomas; cholangiosarcoma
Parent terms: is a bile duct adenocarcinoma
Child terms with annotated genes: extrahepatic bile duct carcinoma (4); intrahepatic cholangiocarcinoma (11)
Evidence codes: IEA electronic annotation

Associated genes (18):
- CPR3 (peptidylprolyl isomerase CPR3): implicated via orthology, IEA based on PPIA (Hsa)
- BOR1 (Bor1p): marker via orthology, IEA based on SLC4A4 (Hsa)
- MUP1 (Mup1p): marker via orthology, IEA based on SLC7A5 (Hsa) | implicated via orthology, IEA based on SLC7A5 (Hsa)
- YCF1 (ATP-binding cassette glutathione S-conjugate transporter YCF1): implicated via orthology, IEA based on ABCC2 (Hsa)
- CYC7 (cytochrome c isoform 2): implicated via orthology, IEA based on CYCS (Hsa)
- OSH3 (oxysterol-binding protein related protein OSH3): marker via orthology, IEA based on OSBPL7 (Hsa)
- MGT1 (methylated-DNA--protein-cysteine methyltransferase): implicated via orthology, IEA based on MGMT (Hsa)
- CPR1 (peptidylprolyl isomerase CPR1): implicated via orthology, IEA based on PPIA (Hsa)
- CTF4 (chromatin-binding protein CTF4): implicated via orthology, IEA based on WDHD1 (Hsa)
- OSH2 (oxysterol-binding protein related protein OSH2): marker via orthology, IEA based on OSBP2 (Hsa)
- MET13 (methylenetetrahydrofolate reductase (NAD(P)H) MET13): implicated via orthology, IEA based on MTHFR (Hsa)
- CMP2 (calcineurin catalytic subunit A): marker via orthology, IEA based on PPP3CA (Hsa)
- HDA1 (histone deacetylase HDA1): marker via orthology, IEA based on HDAC6 (Hsa)
- SWH1 (oxysterol-binding protein related protein SWH1): marker via orthology, IEA based on OSBP2 (Hsa)
- OGG1 (8-oxoguanine glycosylase OGG1): implicated via orthology, IEA based on OGG1 (Hsa)
- CYC1 (cytochrome c isoform 1): implicated via orthology, IEA based on CYCS (Hsa)
- CNA1 (calcineurin catalytic subunit A): marker via orthology, IEA based on PPP3CA (Hsa)
- MET12 (methylenetetrahydrofolate reductase (NAD(P)H) MET12): implicated via orthology, IEA based on MTHFR (Hsa)

Further genes annotated to more specific terms (12):
HSP82, RSC1, VPS30, IDP2, IDP1, CRM1, TEP1, HSC82, IDP3, GAT1, GZF3, RSC2
